# congenital disorder of deglycosylation 1

Organism: Homo sapiens
Source: Alliance of Genome Resources disease annotations
Evidence codes: IAGP association of genotype and phenotype; IEA electronic annotation

A carbohydrate metabolic disorder that is characterized by global developmental delay, hypotonia, abnormal involuntary movements, and alacrima or poor tear production and that has material basis in homozygous or compound heterozygous mutation in the NGLY1 gene on chromosome 3p24.

Associated genes (1):
- NGLY1 (N-glycanase 1): implicated, IAGP | implicated via orthology, IEA based on Ngly1 (Rno), PNG1 (Sce), Pngl (Dme)

Identifier: DOID:0060728
Synonyms: CDDG; CDDG1; deficiency of N-glycanase 1; NGLY1-CDDG; NGLY1-deficiency; NGLY1-related condition
Parent terms: is a autosomal recessive disease; is a congenital disorder of deglycosylation
